Organism: Rattus norvegicus
Source: miEAA, miRWalk GO mature

microRNAs (1):
- rno-miR-1-3p

microRNA set: GO0005876 spindle microtubule
